Organism: Homo sapiens
Source: miEAA, GO Annotations indirect mature

microRNAs (100):
- hsa-miR-107
- hsa-miR-1193
- hsa-miR-1224-3p
- hsa-miR-1245a
- hsa-miR-125a-5p
- hsa-miR-125b-5p
- hsa-miR-1277-5p
- hsa-miR-129-5p
- hsa-miR-137-3p
- hsa-miR-148a-5p
- hsa-miR-148b-3p
- hsa-miR-1827
- hsa-miR-190a-3p
- hsa-miR-1910-3p
- hsa-miR-1976
- hsa-miR-212-5p
- hsa-miR-219a-5p
- hsa-miR-2392
- hsa-miR-2467-3p
- hsa-miR-296-3p
- hsa-miR-29b-2-5p
- hsa-miR-3140-3p
- hsa-miR-335-5p
- hsa-miR-339-5p
- hsa-miR-345-3p
- hsa-miR-3612
- hsa-miR-3613-3p
- hsa-miR-371a-5p
- hsa-miR-371b-5p
- hsa-miR-372-5p
- hsa-miR-373-5p
- hsa-miR-377-5p
- hsa-miR-378a-5p
- hsa-miR-3973
- hsa-miR-4257
- hsa-miR-4282
- hsa-miR-4311
- hsa-miR-4319
- hsa-miR-433-3p
- hsa-miR-4428
- hsa-miR-4445-5p
- hsa-miR-4446-5p
- hsa-miR-4454
- hsa-miR-4510
- hsa-miR-4522
- hsa-miR-455-3p
- hsa-miR-4643
- hsa-miR-4659a-5p
- hsa-miR-4659b-5p
- hsa-miR-466
- hsa-miR-4695-5p
- hsa-miR-4728-3p
- hsa-miR-4732-3p
- hsa-miR-4755-5p
- hsa-miR-4757-5p
- hsa-miR-4776-3p
- hsa-miR-4782-3p
- hsa-miR-4789-3p
- hsa-miR-4789-5p
- hsa-miR-5006-3p
- hsa-miR-5011-5p
- hsa-miR-508-3p
- hsa-miR-5186
- hsa-miR-5197-3p
- hsa-miR-520g-3p
- hsa-miR-520h
- hsa-miR-5590-5p
- hsa-miR-6079
- hsa-miR-6086
- hsa-miR-6127
- hsa-miR-6129
- hsa-miR-6130
- hsa-miR-6133
- hsa-miR-616-5p
- hsa-miR-642a-5p
- hsa-miR-6499-3p
- hsa-miR-650
- hsa-miR-6511a-5p
- hsa-miR-6516-5p
- hsa-miR-659-3p
- hsa-miR-665
- hsa-miR-670-5p
- hsa-miR-6744-3p
- hsa-miR-6758-5p
- hsa-miR-6760-5p
- hsa-miR-6766-3p
- hsa-miR-6790-3p
- hsa-miR-6813-3p
- hsa-miR-6821-3p
- hsa-miR-6840-3p
- hsa-miR-6843-3p
- hsa-miR-6848-3p
- hsa-miR-6856-5p
- hsa-miR-6873-5p
- hsa-miR-6878-3p
- hsa-miR-6878-5p
- hsa-miR-6888-5p
- hsa-miR-7702
- hsa-miR-8075
- hsa-miR-8079

microRNA set: G protein-coupled acetylcholine receptor activity (GO:0016907)
